# GOMF_RECEPTOR_DECOY_ACTIVITY

Organism: Mus musculus
Source: MSigDB 2026.2.Mm, GO molecular function

receptor decoy activity

Members (6):
Ackr2, Ctla4, Gpr182, Npr3, Tnfrsf10b, Trem1

Exact source: GO:0140319
